Organism: Homo sapiens
Source: Enrichr library Virus-Host PPI P-HIPSTer 2020
Set type: human proteins that interact, or are predicted to interact, with a virus or viral protein
Resource: http://phipster.org/

Genes (9):
AP1G1 GGA3 AP2A2 AP1B1 GGA2 GGA1 AP2A1 AP2B1 AP1G2

Gene set: Human papillomavirus 142 minor capsid protein (gene: L2)
